Isovaleric Aciduria
Homo sapiens, PathWhiz, Enrichment Map gene sets

Identifier: PW000091

Genes (28):
ABAT, ACAA2, ACAD8, ACADM, ACADS, ACADSB, ACAT1, ALDH2, ALDH6A1, AOX1, AUH, BCAT1, BCKDHA, BCKDHB, DBT, DLD, ECHS1, HIBADH, HIBCH, HMGCL, HMGCS2, HSD17B10, IVD, MCCC1, MCCC2,
OXCT1, PCCA, PCCB
